Disease: chondrodysplasia Blomstrand type
Species: Rattus norvegicus
Database: Rat Genome Database disease ontology annotations
Description: An osteochondrodysplasia that is characterized by rapid endochondral bone maturation, short limbs, dwarfism and prenatal lethality, has material basis in autosomal recessive inheritance of mutation in the PTH1R gene.
Identifier: DOID:0060387
Synonyms: Blomstrand lethal chondrodysplasia; Blomstrand lethal osteochondrodysplasia; Blomstrand osteochondrodysplasia; Blomstrand syndrome; BOCD; lethal congenital dwarfism with accelerated skeletal maturation
Parent terms: is a hereditary multiple exostoses; is a osteochondrodysplasia
Evidence codes: ISO sequence orthology

Genes annotated directly (2):
- Plcb4 (phospholipase C, beta 4): ISO from ClinVar PMID:25741868
- Pth1r (parathyroid hormone 1 receptor): ISO from CTD; ISO from OMIM; ISO from ClinVar PMID:10523019
